Gene list: Systemic mastocytosis
Species: Homo sapiens
Database: Enrichr library Rare Diseases GeneRIF Gene Lists
Set type: genes associated with a disease
Resource: https://www.ncbi.nlm.nih.gov/gene/about-generif

Genes (65):
- PTK2 (protein tyrosine kinase 2)
- RASGRP4 (RAS guanyl releasing protein 4)
- NRP2 (neuropilin 2)
- SRSF2 (serine and arginine rich splicing factor 2)
- B3GAT1 (beta-1,3-glucuronyltransferase 1)
- IDH2 (isocitrate dehydrogenase (NADP(+)) 2)
- PDGFRA (platelet derived growth factor receptor alpha)
- IL13 (interleukin 13)
- PDGFRB (platelet derived growth factor receptor beta)
- DNMT3A (DNA methyltransferase 3 alpha)
- IL2RA (interleukin 2 receptor subunit alpha)
- IDH1 (isocitrate dehydrogenase (NADP(+)) 1)
- SF3B1 (splicing factor 3b subunit 1)
- FCER1A (Fc epsilon receptor Ia)
- KIT (KIT proto-oncogene, receptor tyrosine kinase)
- OSM (oncostatin M)
- CADM1 (cell adhesion molecule 1)
- BRAF (B-Raf proto-oncogene, serine/threonine kinase)
- IL6R (interleukin 6 receptor)
- IL9 (interleukin 9)
- ASXL1 (ASXL transcriptional regulator 1)
- PTGDS (prostaglandin D2 synthase)
- CSF1R (colony stimulating factor 1 receptor)
- NRP1 (neuropilin 1)
- TLR2 (toll like receptor 2)
- STAT5A (signal transducer and activator of transcription 5A)
- FLT3 (fms related receptor tyrosine kinase 3)
- ETNK1 (ethanolamine kinase 1)
- PAK1 (p21 (RAC1) activated kinase 1)
- CD52 (CD52 molecule)
- PARK7 (Parkinsonism associated deglycase)
- TPSB2 (tryptase beta 2)
- RUNX1 (RUNX family transcription factor 1)
- MTOR (mechanistic target of rapamycin kinase)
- TGM2 (transglutaminase 2)
- CCL2 (C-C motif chemokine ligand 2)
- CBL (Cbl proto-oncogene)
- KRAS (KRas proto-oncogene, GTPase)
- IL5RA (interleukin 5 receptor subunit alpha)
- IL3RA (interleukin 3 receptor subunit alpha)
- CD2 (CD2 molecule)
- TRAF4 (TNF receptor associated factor 4)
- LIN28B (lin-28 RNA binding posttranscriptional regulator B)
- FIP1L1 (factor interacting with PAPOLA and CPSF1)
- NRAS (NRAS proto-oncogene, GTPase)
- PRG2 (proteoglycan 2, pro eosinophil major basic protein)
- CMA1 (chymase 1)
- TPSAB1 (tryptase alpha/beta 1)
- MITF (melanocyte inducing transcription factor)
- CASP3 (caspase 3)
- FAS (Fas cell surface death receptor)
- DKK1 (dickkopf Wnt signaling pathway inhibitor 1)
- PTPN11 (protein tyrosine phosphatase non-receptor type 11)
- CTNNB1 (catenin beta 1)
- FGFR1 (fibroblast growth factor receptor 1)
- PLK1 (polo like kinase 1)
- TET2 (tet methylcytosine dioxygenase 2)
- TNFRSF8 (TNF receptor superfamily member 8)
- BCL2L11 (BCL2 like 11)
- CHIC2 (cysteine rich hydrophobic domain 2)
- KITLG (KIT ligand)
- JAK2 (Janus kinase 2)
- BCL2L1 (BCL2 like 1)
- IL6 (interleukin 6)
- BCL2 (BCL2 apoptosis regulator)
